Congenital pectus carinatum
Homo sapiens, DisGeNET, all sources

UMLS: C0158731
Class: Congenital Abnormality

Score 0.1 to 0.3 (128):
MARS2, ACTB, AGA, ATP7A, ATRX, BGN, BMP2, BRAF, CBS, CHAT, CHRM3, COL1A1, COL2A1, COL5A1, COL5A2, COL6A1, COL11A2, COL13A1, CREBBP, DVL1, DVL3, MEGF8, EVC, FBN1, FGF14,
FLNB, FZD2, GLI3, GUSB, HBA1, HBA2, HNRNPH2, HRAS, HSPG2, IHH, KRAS, SMAD3, MAN2B1, MME, MYO9A, NEU1, NOTCH2, NRAS, ROR2, TNFRSF11B, ORC1, PLOD2, PPIB, PPP1CB, PTPN11,
PYCR1, RAF1, RASA2, RIT1, RMRP, RPS6KA3, RRAS, SKI, SLC18A3, SLC25A1, SMS, SNAP25, SOS1, SOS2, SOX5, SRP54, VAMP1, TBCD, TBX2, TBX3, TGFB3, TGFBR1, TGFBR2, THRB, TNNT1,
TRPS1, WNT5A, WNT7A, PCGF2, MFAP5, LZTR1, MBTPS1, TNFRSF11A, TRIP11, PLAA, ZEB2, HYOU1, MAN1B1, B4GALT7, MRAS, ZNF292, TGDS, KAT6B, RAB3GAP2, COG4, ZDHHC9, SBDS, MBTPS2, INPP5K, DYM,
ATAD3A, TRPV4, SLC5A7, FKBP10, PIEZO2, NSD1, NXN, SIL1, GZF1, VPS33A, UPF3B, EFL1, SLC2A10, RAB33B, RNF135, GNPTG, GORAB, G6PC3, PIGS, SP7, SYT2, EVC2, DNAJC21, VPS37A, A2ML1,
NALCN, KIF7, AGRN

Score below 0.1, mostly text-mined (10):
ACOX1, ARSD, AVP, ELAVL2, PTHLH, SCP2, TCOF1, AKR1A1, CDAN1, MIR15A
